Organism: Drosophila melanogaster
Source: FlyBase phenotype annotations (phenotypic class, or the anatomical structure affected)

Genes whose perturbation gives this phenotype (4):
- ATP8B (ATPase 8B): ATP8B<f05203> PMID:24651716
- drl (derailed): drl<2> PMID:17934456
- kug (kugelei): kug<N103-2> PMID:39055932; kug<ΔICD.3xGFP> PMID:39055932; kug<N103-2> (P-stage) PMID:39055932
- Wnt5 (Wnt oncogene analog 5): Wnt5<400> PMID:17934456; Wnt5<400> (somatic clone) PMID:17934456

Further genes annotated to more specific terms (31):
acj6, Ance-3, CaMKI, CG42260, D, drpr, Dscam1, Fili, fru, Galphaq, Galphas, ham, Ir8a, lush, mam, NPFR, nub, Or42a, Or47b, Or83c, Orco, Osi8, pdm3, ppk23, PRL-1,
psidin, rn, Sema1a, Snmp1, Spt-I, Toll-6

Phenotype: adult antennal olfactory receptor neuron
Odorant receptor neuron (ORN) whose dendrite transduces signals from an antennal sensillum. The axons of these neurons fasciculate in the antennal nerve and innervate the antennal lobe.
Identifier: FBbt:00007352
Synonyms: antennal ORN
Parent terms: is a adult olfactory receptor neuron; is a adult antennal lobe receptor neuron
Child terms with annotated genes: antennal olfactory receptor neuron of basiconic sensillum (14); antennal olfactory receptor neuron of trichoid sensillum (17); antennal olfactory receptor neuron of intermediate sensillum (8); antennal olfactory receptor neuron of coeloconic sensillum (4); antennal olfactory receptor neuron of grooved sensillum of sacculus (2); adult olfactory receptor neuron Or59c (4); adult olfactory receptor neuron Or33c/85e (2); adult olfactory receptor neuron Or71a (4); adult olfactory receptor neuron Or42a (8); adult olfactory receptor neuron Or46aA (3)
